Organism: Rattus norvegicus
Source: Reactome, Enrichment Map gene sets
Note: members projected from human orthologs

Genes (31):
Abcc1, Abcc2, Abcg2, Alad, Alas1, Alas2, Alb, Blvra, Cox10, Cox15, Cpox, ENSRNOG00000064875, Fabp1, Fech, Gsta1, Gsta2, Gsta3, Gsta5, Gsta6, Hmbs, Hmox1, Hmox2, Ppox, Slco1b2, Slco2b1,
Ugt1a1, Ugt1a2, Ugt1a3, Ugt1a5, Urod, Uros

Pathway: Porphyrin metabolism
Identifier: 10184457
